Organism: Homo sapiens
Source: Alliance of Genome Resources disease annotations
Evidence codes: IAGP association of genotype and phenotype

Associated genes (1):
- WWOX (WW domain containing oxidoreductase): implicated, IAGP

Disease: developmental and epileptic encephalopathy 28
A developmental and epileptic encephalopathy characterized by onset in the first months of life of refractory seizures, severe axial hypotonia, and profoundly impaired psychomotor development that has material basis in homozygous or compound heterozygous mutation in the WWOX gene on chromosome 16q23.
Identifier: DOID:0080452
Synonyms: DEE28; early infantile epileptic encephalopathy 28; EIEE28
Parent terms: is a early infantile epileptic encephalopathy; is a autosomal recessive disease; is a developmental and epileptic encephalopathy
